Organism: Homo sapiens
Source: Enrichr
Each entry lists genes annotated to a Gene Ontology biological process.

## Mitochondrial Translational Termination (GO:0070126)
Genes: GFM2, MRPL58, MTRF1, MTRF1L, MTRFR

## Mitochondrial Transport (GO:0006839)
Genes: ABCB10, FLVCR1, HSP90AA1, MTX2, SLC25A13, SLC25A20, SLC25A24, STARD3

## Cytosolic Ciliogenesis (GO:0061824)
Genes: IQCB1, KIAA0753, RAB34, USP9X, WDR44

## Positive Regulation of Spindle Assembly (GO:1905832)
Genes: CPAP, DYNC1H1, GPSM2, NUMA1, SASS6, SPAG5, STIL

## Mitotic Sister Chromatid Cohesion, Centromeric (GO:0071962)
Genes: BOD1, CDK11B, NAA50, SGO1, SGO2

## Mo-molybdopterin Cofactor Biosynthetic Process (GO:0006777)
Genes: GPHN, MOCOS, MOCS1, MOCS2, MOCS3, NFS1

## Mo-molybdopterin Cofactor Metabolic Process (GO:0019720)
Genes: GPHN, MOCOS, MOCS1, MOCS2, MOCS3, NFS1

## Monoacylglycerol Biosynthetic Process (GO:0006640)
Genes: AWAT2, DGAT1, DGAT2, DGAT2L6, MOGAT2, MOGAT3, PLA2G4A

## Monoacylglycerol Catabolic Process (GO:0052651)
Genes: ABHD12, ABHD12B, ABHD16A, ABHD16B, ABHD6, FAAH, MGLL

## Pyramidal Neuron Development (GO:0021860)
Genes: ATP7A, FGFR2, PLXNA3, SCYL2, ZMIZ1

## Positive Regulation of Fibroblast Apoptotic Process (GO:2000271)
Genes: BCL2L11, BTG1, PRDM11, SFRP1, STK17A, STK17B, TP63

## Monocyte Extravasation (GO:0035696)
Genes: AZU1, CCR2, JAML, PECAM1, SIRPA

## Monoterpenoid Metabolic Process (GO:0016098)
Genes: CYP1A2, CYP2C19, CYP2C9, CYP2D6, CYP2E1, CYP3A4

## Negative Regulation of Cell Killing (GO:0031342)
Genes: CD59, CLU, CR1, IL13, IL4

## Establishment of Meiotic Sister Chromatid Cohesion (GO:0034089)
Genes: RAD21, RAD21L1, REC8, SMC1B, SMC3, STAG3

## Myeloid Cell Apoptotic Process (GO:0033028)
Genes: CTSL, HCAR2, IL6, IRF3, PLEKHO2

## Myoblast Migration (GO:0051451)
Genes: AKIRIN1, ITGB1BP1, MEGF10, MSTN, ROCK1, SIX1, THBS4

## Myotube Differentiation Involved in Skeletal Muscle Regeneration (GO:0014908)
Genes: CD81, CD9, MYMX, PTGFRN, TMEM182

## N-acetylneuraminate Catabolic Process (GO:0019262)
Genes: AMDHD2, GNPDA1, GNPDA2, NAGK, NPL, RENBP

## N-acylethanolamine Metabolic Process (GO:0070291)
Genes: GDE1, GDPD1, GDPD3, NAAA, NAPEPLD

## Autocrine Signaling (GO:0035425)
Genes: CX3CL1, CX3CR1, FZD1, HILPDA, IL6, IL6R, IL6ST, S100A9

## N-terminal Protein Amino Acid Acetylation (GO:0006474)
Genes: AANAT, NAA11, NAA20, NAA50, NAA60, NAA80

## N-terminal Protein Amino Acid Modification (GO:0031365)
Genes: AANAT, NAA11, NAA20, NAA50, NAA60

## NAD+ Biosynthetic Process via the Salvage Pathway (GO:0034355)
Genes: NAPRT, NMNAT1, NMNAT2, NMNAT3, PNP, SLC22A13

## Cytosolic Ribosome Assembly (GO:0042256)
Genes: C1QBP, DDX3X, EFL1, EIF6, SBDS, ZNF574

## NLRP3 Inflammasome Complex Assembly (GO:0044546)
Genes: IRAK1, IRAK2, IRAK4, MYD88, NLRP3, PYCARD

## NMDA Glutamate Receptor Clustering (GO:0097114)
Genes: APOE, NLGN1, NRXN1, RELN, SHANK3

## NMDA Selective Glutamate Receptor Signaling Pathway (GO:0098989)
Genes: APP, CAPN1, DLG4, MEF2C, NLGN1, NRXN1

## Natural Killer Cell Degranulation (GO:0043320)
Genes: CORO1A, FCGR3A, KLRF2, NKG7, VAMP2, VAMP7

## Succinate Transport (GO:0015744)
Genes: SLC13A2, SLC13A3, SLC13A5, SLC16A1, SLC25A10

## Necroptotic Process (GO:0070266)
Genes: CYLD, FASLG, IPMK, ITPK1, MLKL, RIPK1, RIPK3, TRPM7

## Regulation of Immunoglobulin Mediated Immune Response (GO:0002889)
Genes: CD226, IL10, IL4, NECTIN2, SUPT6H, TNFSF4

## Negative Regulation of B Cell Differentiation (GO:0045578)
Genes: CR1, ID2, INHA, INHBA, SFRP1

## Negative Regulation of CD4-positive, Alpha-Beta T Cell Differentiation (GO:0043371)
Genes: CBFB, HMGB1, RC3H1, RUNX1, RUNX3

## Negative Regulation of CD4-positive, Alpha-Beta T Cell Proliferation (GO:2000562)
Genes: CD274, LGALS9, LGALS9B, LGALS9C, TARM1, TWSG1, VSIR, XCL1

## Negative Regulation of CD8-positive, Alpha-Beta T Cell Activation (GO:2001186)
Genes: CD274, DAPL1, HFE, LILRB1, SLC4A2, SOCS1, VSIR, ZBTB7B

## Negative Regulation of D-glucose Import Across Plasma Membrane (GO:0046325)
Genes: APPL2, ENPP1, GRB10, GSK3A, LEP, PEA15, PID1, SELENOS

## Negative Regulation of Vascular Associated Smooth Muscle Cell Differentiation (GO:1905064)
Genes: DNMT1, FGF9, HEY2, NFATC1, NFATC2, NFATC3, PDCD4, PDGFB

## Negative Regulation of ERAD Pathway (GO:1904293)
Genes: AQP11, SGTA, SVIP, UBXN1, UBXN2A, USP14, USP25

## Negative Regulation of Fas Signaling Pathway (GO:1902045)
Genes: IL2RG, IL7, IL7R, SMAD5, TMBIM1


Collection: GO Biological Process 2026
